splenic abscess
Homo sapiens, Harmonizome dataset DISEASES Text-mining Gene-Disease Association Evidence Scores

Set type: disease
Association: gene-disease associations from automated text-mining of biomedical literature
Measurement: association by text-mining

Genes (12):
CD93, EVL, TNFRSF8, CRP, NELFCD, PIGA, ADA, KRT7, CD19, NCAM1, GOT1, GOT2
